Organism: Homo sapiens
Source: miEAA, GO Annotations indirect mature

microRNAs (378):
hsa-let-7a-2-3p, hsa-let-7a-5p, hsa-let-7b-5p, hsa-let-7c-3p, hsa-let-7c-5p, hsa-let-7d-5p, hsa-let-7e-5p, hsa-let-7f-5p, hsa-let-7g-3p, hsa-let-7g-5p, hsa-let-7i-5p, hsa-miR-1-3p, hsa-miR-101-3p, hsa-miR-103a-3p, hsa-miR-106a-5p, hsa-miR-10a-5p, hsa-miR-10b-3p, hsa-miR-10b-5p, hsa-miR-1185-1-3p, hsa-miR-1185-2-3p, hsa-miR-122-5p, hsa-miR-1227-3p, hsa-miR-1229-3p, hsa-miR-1236-3p, hsa-miR-1238-5p,
hsa-miR-124-3p, hsa-miR-1244, hsa-miR-1245b-5p, hsa-miR-1247-3p, hsa-miR-1262, hsa-miR-1289, hsa-miR-1292-5p, hsa-miR-1293, hsa-miR-1294, hsa-miR-1295b-5p, hsa-miR-1304-3p, hsa-miR-1321, hsa-miR-143-3p, hsa-miR-143-5p, hsa-miR-146a-5p, hsa-miR-147a, hsa-miR-150-5p, hsa-miR-155-5p, hsa-miR-16-5p, hsa-miR-17-3p, hsa-miR-17-5p, hsa-miR-181a-5p, hsa-miR-181b-5p, hsa-miR-1827, hsa-miR-187-5p,
hsa-miR-18a-3p, hsa-miR-18a-5p, hsa-miR-18b-3p, hsa-miR-18b-5p, hsa-miR-1910-3p, hsa-miR-1912-3p, hsa-miR-192-5p, hsa-miR-197-3p, hsa-miR-19a-5p, hsa-miR-19b-3p, hsa-miR-200a-3p, hsa-miR-200c-3p, hsa-miR-203a-3p, hsa-miR-203a-5p, hsa-miR-204-3p, hsa-miR-205-3p, hsa-miR-205-5p, hsa-miR-20a-5p, hsa-miR-21-5p, hsa-miR-2113, hsa-miR-214-3p, hsa-miR-215-5p, hsa-miR-218-5p, hsa-miR-221-3p, hsa-miR-222-3p,
hsa-miR-223-5p, hsa-miR-224-5p, hsa-miR-24-3p, hsa-miR-2682-3p, hsa-miR-2682-5p, hsa-miR-26a-5p, hsa-miR-26b-5p, hsa-miR-27a-3p, hsa-miR-27b-3p, hsa-miR-28-3p, hsa-miR-28-5p, hsa-miR-29c-3p, hsa-miR-301a-3p, hsa-miR-3074-5p, hsa-miR-30a-5p, hsa-miR-30b-5p, hsa-miR-30c-2-3p, hsa-miR-30c-5p, hsa-miR-30d-5p, hsa-miR-30e-5p, hsa-miR-3122, hsa-miR-3126-5p, hsa-miR-3130-5p, hsa-miR-3135b, hsa-miR-3138,
hsa-miR-3139, hsa-miR-3142, hsa-miR-3148, hsa-miR-3153, hsa-miR-3157-3p, hsa-miR-3160-3p, hsa-miR-3175, hsa-miR-3179, hsa-miR-3185, hsa-miR-3189-5p, hsa-miR-3190-5p, hsa-miR-3198, hsa-miR-32-3p, hsa-miR-320a-3p, hsa-miR-324-3p, hsa-miR-331-3p, hsa-miR-335-3p, hsa-miR-335-5p, hsa-miR-339-5p, hsa-miR-33a-5p, hsa-miR-34a-5p, hsa-miR-34b-5p, hsa-miR-34c-3p, hsa-miR-361-5p, hsa-miR-3612,
hsa-miR-3613-3p, hsa-miR-3622a-5p, hsa-miR-363-5p, hsa-miR-3652, hsa-miR-3658, hsa-miR-365a-3p, hsa-miR-3662, hsa-miR-3664-3p, hsa-miR-3664-5p, hsa-miR-3668, hsa-miR-3674, hsa-miR-371b-5p, hsa-miR-373-5p, hsa-miR-374a-5p, hsa-miR-377-3p, hsa-miR-378j, hsa-miR-3911, hsa-miR-3913-5p, hsa-miR-3915, hsa-miR-3922-5p, hsa-miR-3926, hsa-miR-3927-5p, hsa-miR-3928-3p, hsa-miR-3929, hsa-miR-3943,
hsa-miR-3973, hsa-miR-409-3p, hsa-miR-412-3p, hsa-miR-423-5p, hsa-miR-4252, hsa-miR-4261, hsa-miR-4269, hsa-miR-4278, hsa-miR-4282, hsa-miR-4289, hsa-miR-429, hsa-miR-4294, hsa-miR-4302, hsa-miR-4309, hsa-miR-4316, hsa-miR-4327, hsa-miR-433-5p, hsa-miR-4330, hsa-miR-4421, hsa-miR-4426, hsa-miR-4430, hsa-miR-4432, hsa-miR-4433a-3p, hsa-miR-4438, hsa-miR-4443,
hsa-miR-4458, hsa-miR-4471, hsa-miR-4478, hsa-miR-4481, hsa-miR-4482-5p, hsa-miR-449c-5p, hsa-miR-4500, hsa-miR-450a-1-3p, hsa-miR-4510, hsa-miR-4514, hsa-miR-4519, hsa-miR-451b, hsa-miR-4522, hsa-miR-4534, hsa-miR-4537, hsa-miR-454-5p, hsa-miR-455-3p, hsa-miR-4635, hsa-miR-4639-3p, hsa-miR-4640-3p, hsa-miR-4643, hsa-miR-4646-5p, hsa-miR-4647, hsa-miR-4649-3p, hsa-miR-4652-3p,
hsa-miR-4658, hsa-miR-466, hsa-miR-4662b, hsa-miR-4668-5p, hsa-miR-4682, hsa-miR-4684-5p, hsa-miR-4687-3p, hsa-miR-4692, hsa-miR-4695-3p, hsa-miR-4696, hsa-miR-4701-3p, hsa-miR-4703-3p, hsa-miR-4708-5p, hsa-miR-4710, hsa-miR-4716-3p, hsa-miR-4722-3p, hsa-miR-4722-5p, hsa-miR-4723-5p, hsa-miR-4731-3p, hsa-miR-4739, hsa-miR-4743-3p, hsa-miR-4745-5p, hsa-miR-4753-3p, hsa-miR-4756-5p, hsa-miR-4758-3p,
hsa-miR-4758-5p, hsa-miR-4768-3p, hsa-miR-4768-5p, hsa-miR-4770, hsa-miR-4775, hsa-miR-4777-3p, hsa-miR-4789-3p, hsa-miR-4793-3p, hsa-miR-4801, hsa-miR-483-3p, hsa-miR-483-5p, hsa-miR-484, hsa-miR-485-5p, hsa-miR-488-3p, hsa-miR-493-5p, hsa-miR-4999-3p, hsa-miR-5010-3p, hsa-miR-504-3p, hsa-miR-508-5p, hsa-miR-510-3p, hsa-miR-510-5p, hsa-miR-511-3p, hsa-miR-512-5p, hsa-miR-513a-5p, hsa-miR-519a-3p,
hsa-miR-519c-3p, hsa-miR-519d-3p, hsa-miR-520g-3p, hsa-miR-520h, hsa-miR-542-3p, hsa-miR-543, hsa-miR-548au-3p, hsa-miR-548av-3p, hsa-miR-548c-3p, hsa-miR-548s, hsa-miR-548v, hsa-miR-552-3p, hsa-miR-5580-3p, hsa-miR-561-3p, hsa-miR-564, hsa-miR-5680, hsa-miR-5692a, hsa-miR-5693, hsa-miR-5697, hsa-miR-5698, hsa-miR-5699-3p, hsa-miR-5699-5p, hsa-miR-574-5p, hsa-miR-593-3p, hsa-miR-607,
hsa-miR-6088, hsa-miR-6127, hsa-miR-6129, hsa-miR-613, hsa-miR-6130, hsa-miR-6133, hsa-miR-616-5p, hsa-miR-625-5p, hsa-miR-628-5p, hsa-miR-633, hsa-miR-644a, hsa-miR-6499-3p, hsa-miR-650, hsa-miR-6501-3p, hsa-miR-6507-5p, hsa-miR-6508-5p, hsa-miR-6511a-3p, hsa-miR-6511a-5p, hsa-miR-6511b-3p, hsa-miR-6512-3p, hsa-miR-6513-5p, hsa-miR-6514-5p, hsa-miR-6515-3p, hsa-miR-661, hsa-miR-665,
hsa-miR-671-5p, hsa-miR-6715b-5p, hsa-miR-6720-5p, hsa-miR-6727-3p, hsa-miR-6731-5p, hsa-miR-6732-3p, hsa-miR-6732-5p, hsa-miR-6733-5p, hsa-miR-6736-5p, hsa-miR-6739-5p, hsa-miR-6742-3p, hsa-miR-6745, hsa-miR-6747-3p, hsa-miR-6754-3p, hsa-miR-6768-5p, hsa-miR-6776-5p, hsa-miR-6778-3p, hsa-miR-6781-3p, hsa-miR-6784-3p, hsa-miR-6790-5p, hsa-miR-6794-3p, hsa-miR-6794-5p, hsa-miR-6802-3p, hsa-miR-6804-3p, hsa-miR-6805-5p,
hsa-miR-6808-5p, hsa-miR-6809-3p, hsa-miR-6812-3p, hsa-miR-6814-5p, hsa-miR-6818-3p, hsa-miR-6818-5p, hsa-miR-6833-3p, hsa-miR-6834-5p, hsa-miR-6837-3p, hsa-miR-6839-5p, hsa-miR-6849-3p, hsa-miR-6862-3p, hsa-miR-6864-5p, hsa-miR-6867-5p, hsa-miR-6870-5p, hsa-miR-6871-5p, hsa-miR-6875-5p, hsa-miR-6880-5p, hsa-miR-6884-5p, hsa-miR-6893-5p, hsa-miR-6895-3p, hsa-miR-708-5p, hsa-miR-7111-5p, hsa-miR-7151-3p, hsa-miR-7154-3p,
hsa-miR-7160-5p, hsa-miR-7515, hsa-miR-760, hsa-miR-764, hsa-miR-766-3p, hsa-miR-7703, hsa-miR-7847-3p, hsa-miR-7855-5p, hsa-miR-7974, hsa-miR-8059, hsa-miR-8067, hsa-miR-8071, hsa-miR-8077, hsa-miR-8082, hsa-miR-8085, hsa-miR-8485, hsa-miR-874-3p, hsa-miR-889-3p, hsa-miR-891a-3p, hsa-miR-9-5p, hsa-miR-92a-3p, hsa-miR-92b-3p, hsa-miR-93-3p, hsa-miR-93-5p, hsa-miR-940,
hsa-miR-942-5p, hsa-miR-96-5p, hsa-miR-98-5p

microRNA set: response to hormone (GO:0009725)
